microRNA set: polyamine catabolic process (GO:0006598)
Species: Homo sapiens
Database: miEAA, GO Annotations indirect mature

microRNAs (32):
hsa-miR-1237-5p, hsa-miR-124-3p, hsa-miR-1286, hsa-miR-1296-3p, hsa-miR-3135b, hsa-miR-3652, hsa-miR-3677-5p, hsa-miR-3689d, hsa-miR-370-5p, hsa-miR-3714, hsa-miR-4430, hsa-miR-4436a, hsa-miR-4447, hsa-miR-4460, hsa-miR-4472, hsa-miR-4488, hsa-miR-4697-5p, hsa-miR-4727-3p, hsa-miR-5000-3p, hsa-miR-564, hsa-miR-615-3p, hsa-miR-6755-5p, hsa-miR-6806-5p, hsa-miR-6808-5p, hsa-miR-6822-3p,
hsa-miR-6846-5p, hsa-miR-6848-5p, hsa-miR-6851-5p, hsa-miR-6893-5p, hsa-miR-760, hsa-miR-8057, hsa-miR-940
